Organism: Drosophila melanogaster
Source: Alliance of Genome Resources disease annotations
Evidence codes: IEA electronic annotation

Associated genes (3):
- Nep4 (Neprilysin 4): implicated via orthology, IEA based on MME (Hsa)
- Nep1 (Neprilysin 1): implicated via orthology, IEA based on MME (Hsa)
- Nep2 (Neprilysin 2): implicated via orthology, IEA based on MME (Hsa)

Disease: cerebellar ataxia type 43
An autosomal dominant cerebellar ataxia characterized by adult-onset, slowly progressive, gait and limb ataxia, often associated with peripheral neuropathy typically affecting the motor system that has material basis in heterozygous mutation in MME on chromosome 3q25.2.
Identifier: DOID:0111745
Synonyms: SCA43; spinocerebellar ataxia 43
Parent terms: is a autosomal dominant cerebellar ataxia
